Organism: Homo sapiens
Source: miEAA, NPInter precursor

microRNAs (11):
hsa-mir-107 hsa-mir-122 hsa-mir-137 hsa-mir-181c hsa-mir-181d hsa-mir-1910 hsa-mir-196a-2 hsa-mir-206 hsa-mir-222 hsa-mir-32 hsa-mir-6838

microRNA set: PRRC2B
